Organism: Mus musculus
Source: miEAA, GO Annotations indirect mature

microRNAs (5):
mmu-miR-1199-5p, mmu-miR-15a-5p, mmu-miR-26a-5p, mmu-miR-434-3p, mmu-miR-503-5p

microRNA set: reproductive system development (GO:0061458)
